Set: SLC13A2
Species: Homo sapiens
Database: Harmonizome dataset Pathway Commons Protein-Protein Interactions
Description: solute carrier family 13 (sodium-dependent dicarboxylate transporter), member 2.  (NCBI Entrez Gene Database, 9058)
Link: http://www.ncbi.nlm.nih.gov/gene/9058
Set type: interacting protein
Association: protein-protein associations from low-throughput or high-throughput protein-protein interaction data
Measurement: association by data aggregation

Genes (13):
ACTN2, AKAP9, CAMK2A, CAMK2B, CAMK2D, CAMK2G, DLG4, GRIN1, GRIN2A, GRIN2B, GRIN2C, GRIN2D, NEFL
